Relations of Homo sapiens PPAN in MSigDB transcription factor motif sets, through Pathway Commons

PPAN has its expression controlled by ELK1; GABPA; GABPB2; LEF1.